Gene list: apoa2
Organism: Homo sapiens
Source: Harmonizome dataset GeneRIF Biological Term Annotations
Set type: biological term
Association: gene-biological term associations from literature-supported statements describing functions of genes
Measurement: association by literature curation
apolipoprotein A-II. This gene encodes apolipoprotein (apo-) A-II, which is the second most abundant protein of the high density lipoprotein particles. The protein is found in plasma as a monomer, homodimer, or heterodimer with apolipoprotein D. Defects in this gene may result in apolipoprotein A-II deficiency or hypercholesterolemia. [provided by RefSeq, Jul 2008] (NCBI Entrez Gene Database, 336)

Genes (8):
APOC3, APOE, APOC2, SAA4, APOA2, APOA1, APOB, EGF
